Organism: Homo sapiens
Source: Harmonizome dataset DISEASES Text-mining Gene-Disease Association Evidence Scores
Set type: disease
Association: gene-disease associations from automated text-mining of biomedical literature
Measurement: association by text-mining

Genes (248):
MC4R, LEP, INS, GHRL, LEPR, SIM1, FTO, PYY, MC3R, SH2B1, TBC1D1, PCSK1, CRP, RETN, AGRP, ADRB3, NEGR1, TBC1D14, INSIG2, PTH, AQP7, MRAP2, PPY, PPARG, OSBPL11,
POMC, UCP1, UCP2, GIP, ALB, APMAP, CCK, SEC16B, KCTD15, GGT6, SHBG, GCG, NAMPT, FABP2, HCRT, MCHR2, GNPDA2, LIPE, TULP2, JCAD, UCP3, HSD11B1, LIPF, MTCH2, IGF1,
NPY, TNFRSF12A, LPL, TNF, ADIPOR2, IGLV3-21, ACSM3, CD79B, IL6, GOT2, SREBF1, NTS, FTL, FTH1, CTNNBL1, KISS1, GAST, PRLHR, FAAH, ALPG, ALPP, ALPL, TTR, COG2, BBS4,
ENPP1, ITLN1, INSR, LYPLAL1, PACS1, GNAS, ARL6, ARNT2, DSE, IL18, MTPAP, BBS1, GGT1, IRS1, CCL2, PNPLA3, GHRH, GLP1R, NPS, SEC24B, BDNF, NAPEPLD, RARRES2, MLN, PDHA2,
PROKR1, CDCA8, FNDC5, RBP4, PLIN1, PNMA1, CRTC1, ETV5, SERPINE1, RPGRIP1L, STEAP4, NTRK2, APOB, BSX, GGTLC1, NTF4, DOCK5, SIRT1, GGT2P, PLG, GOT1, FAM120A, SP6, STXBP3, MC2R,
SLC16A1, GGT5, IRS2, NPY2R, NMUR2, GANAB, SPON2, PLIN5, GLYAT, AHSG, PCTP, ARL13B, FABP4, CNR1, GGT7, TMEM18, GPS2, GLUD1, OR10T2, ATP12A, ATP4A, CHD8, DGKZ, ADIPOR1, ALMS1,
GCK, GPS1, SLC27A4, PLOD1, ZNF148, ADIPOQ, EXOSC4, PRLH, GLS2, ERH, MAF, NHS, IRS4, PTER, PRAMEF12, OSBP, RAB11A, MC5R, NPC1, KIF1B, CD36, RTN1, AKTIP, HOXB5, FOXJ2,
NR3C1, LSM1, ENSA, ITGAD, SLC2A5, PNPLA2, YWHAG, STAT3, HADH, PRKCH, SLC2A4, IL33, MT1E, SDC3, NRG1, CCKAR, SERPINC1, ANGPTL4, NRXN3, ADRA2B, SULT2A1, GAD2, SLC25A1, TRAPPC9, PDP1,
BBS12, NR1H2, ACACB, BBS10, PRRC2A, LRRC38, NEIL1, STEAP1, MIR130B, PIK3R2, SLC2A2, NRIP1, APOA1, GANC, HADHA, FAIM2, BRD2, APOA2, UBA1, CYP4B1, RFX5, NNAT, TF, CILK1, LCT,
MCHR1, SLC43A2, F2, AQP9, DPP4, MT1A, TMEM245, TFAP2B, OLFM4, DMRTA1, CBLIF, ADRB2, ADCY3, SLC27A1, OR10K2, PNLIP, SOCS3, SST, GSR, SDF4, SNAP25, PEX10, CD40LG

Gene set: obesity
An eating-related disorder in which excess body fat has accumulated to such an extent that health may be negatively affected. It is commonly defined as a body mass index (weight divided by height squared) of 30 kg/m2 or higher.. A status with BODY WEIGHT that is grossly above the acceptable or desirable weight, usually due to accumulation of excess FATS in the body. The standards may vary with age, sex, genetic or cultural background. In the BODY MASS INDEX, a BMI greater than 30.0 kg/m2 is considered obese, and a BMI greater than 40.0 kg/m2 is considered morbidly obese (MORBID OBESITY). (Experimental Factor Ontology, EFO_0001073)
